Disease: early onset progressive encephalopathy with brain atrophy and thin corpus callosum
Species: Rattus norvegicus
Database: Alliance of Genome Resources disease annotations
Description: An autosomal recessive intellectual developmental disorder characterized by onset at birth or in infancy of developmental delay, intellectual disability, seizures, secondary hypomyelination, cerebral atrophy, and thin corpus callosum that has material basis in homozygous or compound heterozygous mutation in the TBCD gene on chromosome 17q25.
Identifier: DOID:0070423
Synonyms: EARLY-ONSET PROGRESSIVE DIFFUSE BRAIN ATROPHY-MICROCEPHALY-MUSCLE WEAKNESS-OPTIC ATROPHY SYNDROME; PEBAT; TBCD-related condition; TBCD-RELATED DISORDERS
Parent terms: is a autosomal recessive intellectual developmental disorder; is a Atrophy; is a Nervous System Malformations
Evidence codes: IEA electronic annotation

Associated genes (1):
- Tbcd (tubulin folding cofactor D): implicated via orthology, IEA based on TBCD (Hsa), Tbcd (Dme)
